# Renal carnitine transport defect

Organism: Homo sapiens
Source: Enrichr library DisGeNET
Set type: genes associated with a disease
Resource: https://www.disgenet.org

Genes (12):
- DLL3 (delta like canonical Notch ligand 3)
- HBB (hemoglobin subunit beta)
- HBG1 (hemoglobin subunit gamma 1)
- HES7 (hes family bHLH transcription factor 7)
- MADD (MAP kinase activating death domain)
- MBL2 (mannose binding lectin 2)
- PDK4 (pyruvate dehydrogenase kinase 4)
- RN7SL263P (RNA, 7SL, cytoplasmic 263, pseudogene)
- SLC22A4 (solute carrier family 22 member 4)
- SLC22A5 (solute carrier family 22 member 5)
- TBX6 (T-box transcription factor 6)
- UBIAD1 (UbiA prenyltransferase domain containing 1)
